Dasypus novemcinctus: curated Gene Ontology annotations
Source: UniProt-GOA
Evidence codes: ISS sequence or structural similarity

G2/M transition of mitotic cell cycle (biological process, GO:0000086)
- CDK14 (Cyclin-dependent kinase 14): involved in, ISS

T cell costimulation (biological process, GO:0031295)
- CAV1 (Caveolin-1): involved in, ISS

actin filament organization (biological process, GO:0007015)
- SETD3 (Actin-histidine N-methyltransferase): involved in, ISS

bicarbonate transport (biological process, GO:0015701)
- CFTR (Cystic fibrosis transmembrane conductance regulator): involved in, ISS

caveola assembly (biological process, GO:0070836)
- CAV2 (Caveolin-2): involved in, ISS PMID:12633858

cellular response to cAMP (biological process, GO:0071320)
- CFTR: involved in, ISS

cellular response to diacyl bacterial lipopeptide (biological process, GO:0071726)
- TLR6 (Toll-like receptor 6): involved in, ISS

cellular response to forskolin (biological process, GO:1904322)
- CFTR: involved in, ISS

chloride transmembrane transport (biological process, GO:1902476)
- CFTR: involved in, ISS

endoplasmic reticulum organization (biological process, GO:0007029)
- CAV2: involved in, ISS

generation of neurons (biological process, GO:0048699)
- THOC2 (THO complex subunit 2): involved in, ISS

intracellular pH elevation (biological process, GO:0051454)
- CFTR: involved in, ISS

male meiotic nuclear division (biological process, GO:0007140)
- ASZ1 (Ankyrin repeat, SAM and basic leucine zipper domain-containing protein 1): involved in, ISS

membrane hyperpolarization (biological process, GO:0060081)
- CFTR: involved in, ISS

mitochondrial electron transport, NADH to ubiquinone (biological process, GO:0006120)
- MT-ND4 (NADH-ubiquinone oxidoreductase chain 4): involved in, ISS
- MT-ND3 (NADH-ubiquinone oxidoreductase chain 3): involved in, ISS
- MT-ND2 (NADH-ubiquinone oxidoreductase chain 2): involved in, ISS

mitochondrial respiratory chain complex I assembly (biological process, GO:0032981)
- MT-ND4: involved in, ISS
- MT-ND2: involved in, ISS

mitochondrion organization (biological process, GO:0007005)
- CAV2: involved in, ISS

multicellular organismal-level water homeostasis (biological process, GO:0050891)
- CFTR: involved in, ISS

necroptotic signaling pathway (biological process, GO:0097527)
- TNF (Tumor necrosis factor): involved in, ISS

negative regulation of cell population proliferation (biological process, GO:0008285)
- TES (Testin): involved in, ISS

negative regulation of endothelial cell proliferation (biological process, GO:0001937)
- CAV2: involved in, ISS

neuron development (biological process, GO:0048666)
- THOC2: involved in, ISS

neutrophil chemotaxis (biological process, GO:0030593)
- CXCL8 (Interleukin-8): involved in, ISS

obsolete vesicle docking (biological process, GO:0048278)
- CAV2: involved in, ISS PMID:12743374

positive chemotaxis (biological process, GO:0050918)
- MET (Hepatocyte growth factor receptor): involved in, ISS

positive regulation of DNA-templated transcription (biological process, GO:0045893)
- SETD3: involved in, ISS

positive regulation of NLRP3 inflammasome complex assembly (biological process, GO:1900227)
- TLR6: involved in, ISS

positive regulation of apoptotic process (biological process, GO:0043065)
- TNF: involved in, ISS

positive regulation of autophagy (biological process, GO:0010508)
- IFNG (Interferon gamma): involved in, ISS

positive regulation of dopamine receptor signaling pathway (biological process, GO:0060161)
- CAV2: involved in, ISS PMID:15569306

positive regulation of endothelial cell chemotaxis (biological process, GO:2001028)
- MET: involved in, ISS

positive regulation of interleukin-1 beta production (biological process, GO:0032731)
- TLR6: involved in, ISS

protein homotetramerization (biological process, GO:0051289)
- AQP2 (Aquaporin-2): involved in, ISS

proton motive force-driven ATP synthesis (biological process, GO:0015986)
- MT-ATP6 (ATP synthase F(0) complex subunit a): involved in, ISS

proton transmembrane transport (biological process, GO:1902600)
- MT-ATP6: involved in, ISS

receptor internalization (biological process, GO:0031623)
- CAV1: involved in, ISS

regulation of canonical Wnt signaling pathway (biological process, GO:0060828)
- CDK14: involved in, ISS

regulation of uterine smooth muscle contraction (biological process, GO:0070472)
- SETD3: involved in, ISS

respiratory chain complex IV assembly (biological process, GO:0008535)
- MT-CO3 (Cytochrome c oxidase subunit 3): involved in, ISS

response to endoplasmic reticulum stress (biological process, GO:0034976)
- CFTR: involved in, ISS

semaphorin-plexin signaling pathway (biological process, GO:0071526)
- MET: involved in, ISS

skeletal muscle fiber development (biological process, GO:0048741)
- CAV2: involved in, ISS

sperm capacitation (biological process, GO:0048240)
- CFTR: involved in, ISS

spermatogenesis (biological process, GO:0007283)
- ASZ1: involved in, ISS

transepithelial water transport (biological process, GO:0035377)
- CFTR: involved in, ISS

transposable element silencing (biological process, GO:0010526)
- ASZ1: involved in, ISS

vascular endothelial growth factor production (biological process, GO:0010573)
- TNF: involved in, ISS

vesicle fusion (biological process, GO:0006906)
- CAV2: involved in, ISS PMID:12743374

water transport (biological process, GO:0006833)
- AQP2: involved in, ISS

FAR/SIP/STRIPAK complex (cellular component, GO:0090443)
- CTTNBP2 (Cortactin-binding protein 2): part of, ISS

Golgi apparatus (cellular component, GO:0005794)
- TLR6: located in, ISS

apical plasma membrane (cellular component, GO:0016324)
- AQP2: located in, ISS
- CFTR: located in, ISS

basolateral plasma membrane (cellular component, GO:0016323)
- AQP2: located in, ISS

caveola (cellular component, GO:0005901)
- CAV2: located in, ISS PMID:15703204
- CAV1: located in, ISS

cytoplasm (cellular component, GO:0005737)
- SETD3: located in, ISS
- TES: located in, ISS
- THOC2: located in, ISS
- CAV1: located in, ISS

cytoplasmic cyclin-dependent protein kinase holoenzyme complex (cellular component, GO:0000308)
- CDK14: part of, ISS

cytoplasmic vesicle membrane (cellular component, GO:0030659)
- AQP2: located in, ISS

dendritic spine (cellular component, GO:0043197)
- CTTNBP2: located in, ISS

early endosome (cellular component, GO:0005769)
- CFTR: located in, ISS

early endosome membrane (cellular component, GO:0031901)
- CFTR: located in, ISS

endoplasmic reticulum membrane (cellular component, GO:0005789)
- CFTR: located in, ISS

endosome (cellular component, GO:0005768)
- CAV1: located in, ISS

extracellular region (cellular component, GO:0005576)
- WNT2 (Protein Wnt-2): located in, ISS
- IFNG: located in, ISS

membrane (cellular component, GO:0016020)
- CFTR: located in, ISS

membrane raft (cellular component, GO:0045121)
- CAV1: located in, ISS
- TLR6: located in, ISS

mitochondrial inner membrane (cellular component, GO:0005743)
- MT-CO2 (Cytochrome c oxidase subunit 2): located in, ISS
- MT-ND4: located in, ISS
- MT-ND3: located in, ISS
- MT-ND2: located in, ISS
- MT-CO3: located in, ISS
- MT-CO1 (Cytochrome c oxidase subunit 1): located in, ISS
- MT-ND4L (NADH-ubiquinone oxidoreductase chain 4L): located in, ISS
- MT-CYB (Cytochrome b): located in, ISS

nuclear speck (cellular component, GO:0016607)
- THOC2: located in, ISS

nucleus (cellular component, GO:0005634)
- SETD3: located in, ISS
- THOC2: located in, ISS
- CFTR: located in, ISS

perinuclear region of cytoplasm (cellular component, GO:0048471)
- CAV2: located in, ISS PMID:18081315

pi-body (cellular component, GO:0071546)
- ASZ1: located in, ISS

plasma membrane (cellular component, GO:0005886)
- AQP2: located in, ISS
- CAV1: located in, ISS
- CDK14: located in, ISS
- CFTR: located in, ISS
- TLR6: located in, ISS

plasma membrane raft (cellular component, GO:0044853)
- CAV2: located in, ISS PMID:15569306

proton-transporting ATP synthase complex (cellular component, GO:0045259)
- MT-ATP6: part of, ISS
- MT-ATP8 (ATP synthase F(0) complex subunit 8): part of, ISS

recycling endosome membrane (cellular component, GO:0055038)
- CFTR: located in, ISS

respiratory chain complex I (cellular component, GO:0045271)
- MT-ND4L: part of, ISS

respiratory chain complex IV (cellular component, GO:0045277)
- MT-CO2: part of, ISS
- MT-CO3: part of, ISS
- MT-CO1: part of, ISS

ATP hydrolysis activity (molecular function, GO:0016887)
- CFTR: enables, ISS

D1 dopamine receptor binding (molecular function, GO:0031748)
- CAV2: enables, ISS PMID:15569306

NADH dehydrogenase (ubiquinone) activity (molecular function, GO:0008137)
- MT-ND4: enables, ISS
- MT-ND3: enables, ISS
- MT-ND2: enables, ISS
- MT-ND4L: enables, ISS

bicarbonate transmembrane transporter activity (molecular function, GO:0015106)
- CFTR: enables, ISS

chloride channel activity (molecular function, GO:0005254)
- CFTR: enables, ISS

chloride channel inhibitor activity (molecular function, GO:0019869)
- CFTR: enables, ISS

chloride transmembrane transporter activity (molecular function, GO:0015108)
- CFTR: enables, ISS

cyclin-dependent protein serine/threonine kinase activity (molecular function, GO:0004693)
- CDK14: enables, ISS

cytochrome-c oxidase activity (molecular function, GO:0004129)
- MT-CO2: enables, ISS; contributes to, ISS
- MT-CO3: enables, ISS
- MT-CO1: enables, ISS; contributes to, ISS

heparin binding (molecular function, GO:0008201)
- CXCL8: enables, ISS

identical protein binding (molecular function, GO:0042802)
- TLR6: enables, ISS

intracellularly ATP-gated chloride channel activity (molecular function, GO:0005260)
- CFTR: enables, ISS

oxysterol binding (molecular function, GO:0008142)
- CAV1: enables, ISS

protein-L-histidine N-tele-methyltransferase activity (molecular function, GO:0018064)
- SETD3: enables, ISS

proton channel activity (molecular function, GO:0015252)
- MT-ATP6: enables, ISS

transcription coactivator activity (molecular function, GO:0003713)
- SETD3: enables, ISS

water channel activity (molecular function, GO:0015250)
- AQP2: enables, ISS

zinc ion binding (molecular function, GO:0008270)
- TES: enables, ISS
